ubiquitin activating enzyme activity
Rattus norvegicus, Gene Ontology annotations

Catalysis of the reaction: E1 + ubiquitin + ATP--> E1-ubiquitin + AMP + PPi, where the E1-ubiquitin linkage is a thioester bond between the C-terminal glycine of Ub and a sulfhydryl side group of an E1 cysteine residue. This is the first step in a cascade of reactions in which ubiquitin is ultimately added to a protein substrate.

Identifier: GO:0004839
Parent terms: is a ubiquitin-like modifier activating enzyme activity
Aspect: molecular function
Evidence codes: IBA biological aspect of ancestor; IEA electronic annotation; ISO sequence orthology; TAS traceable author statement

Genes annotated directly (5):
- LOC134484397 (ubiquitin-like modifier-activating enzyme 1 Y): enables, IEA
- Uba1 (ubiquitin-like modifier activating enzyme 1): enables, IEA; IBA; ISO
- Uba1y (ubiquitin-activating enzyme, Chr Y): enables, TAS PMID:11882492; IEA; ISO
- Uba6 (ubiquitin-like modifier activating enzyme 6): enables, IEA; IBA; ISO
- Ube1y1 (ubiquitin-like modifier-activating enzyme 1 Y): enables, IEA
